osteoblast fate commitment
Rattus norvegicus, Gene Ontology annotations

The commitment of mesenchymal cells to the specific cell fate of an osteoblast. An osteoblast is a bone-forming cell which secretes an extracellular matrix. Hydroxyapatite crystals are then deposited into the matrix to form bone.

Identifier: GO:0002051
Parent terms: is a cell fate commitment; part of osteoblast differentiation
Aspect: biological process
Evidence codes: IEA electronic annotation; ISO sequence orthology

Genes annotated directly (1):
- Sh3pxd2b (SH3 and PX domains 2B): involved in, IEA; ISO

Genes annotated directly: acts upstream of or within, ISO (4):
- Men1 (menin 1)
- Runx2 (RUNX family transcription factor 2)
- Smad1 (SMAD family member 1)
- Smad5 (SMAD family member 5)
